plasmacytoma
Homo sapiens, Alliance of Genome Resources disease annotations

Any discrete, presumably solitary, mass of neoplastic PLASMA CELLS either in BONE MARROW or various extramedullary sites.

Identifier: DOID:3721
Synonyms: Plasma Cell Tumor; Plasma Cell Tumors; Plasmacytomas; Plasmocytoma; Plasmocytomas; solitary myeloma
Parent terms: is a lymphoproliferative syndrome; is a plasma cell neoplasm
Evidence codes: IMP mutant phenotype

Associated genes (2):
- ROBO1 (roundabout guidance receptor 1): implicated, IMP PMID:34268498
- BCL2 (BCL2 apoptosis regulator): implicated, IMP PMID:14695177
